Organism: Xenopus laevis
Source: Alliance of Genome Resources disease annotations
Evidence codes: IEA electronic annotation

Associated genes (2):
- sv2a.L (synaptic vesicle glycoprotein 2A L homeolog): implicated via orthology, IEA based on SV2A (Hsa)
- sv2a.S (synaptic vesicle glycoprotein 2A S homeolog): implicated via orthology, IEA based on SV2A (Hsa)

Disease: developmental and epileptic encephalopathy 113
A developmental and epileptic encephalopathy that is characterized by severe early-onset recurrent epilepsy, which is worsened by treatment with levetiracetam and that has material basis in homozygous mutation in the SV2A gene on chromosome 1q21.
Identifier: DOID:0051085
Synonyms: DEE113
Parent terms: is a autosomal recessive disease; is a developmental and epileptic encephalopathy
